# CTBP1

Organism: Homo sapiens
Source: Harmonizome dataset NURSA Protein-Protein Interactions
Set type: interacting protein
Association: protein-protein associations by co-occurrence of proteins in complexes recovered using IP-MS
Measurement: protein complex by immuno-precipitation followed by mass spectrometry

C-terminal binding protein 1. This gene encodes a protein that binds to the C-terminus of adenovirus E1A proteins. This phosphoprotein is a transcriptional repressor and may play a role during cellular proliferation. This protein and the product of a second closely related gene, CTBP2, can dimerize. Both proteins can also interact with a polycomb group protein complex which participates in regulation of gene expression during development. Alternative splicing of transcripts from this gene results in multiple transcript variants. [provided by RefSeq, Jul 2008] (NCBI Entrez Gene Database, 1487)

Genes (2):
CTBP2 ZEB1

Link: http://www.ncbi.nlm.nih.gov/gene/1487
